Organism: Homo sapiens
Source: miEAA, miRPathDB GO Biological process mature

microRNAs (2):
- hsa-miR-146b-5p
- hsa-miR-198

microRNA set: dendritic cell cytokine production
